Felis catus: curated Gene Ontology annotations (part 2 of 4)
Source: UniProt-GOA
Evidence codes: EXP inferred from experiment; IDA direct assay; IPI physical interaction; ISS sequence or structural similarity; ND no data; TAS traceable author statement

adenylate cyclase-inhibiting G protein-coupled receptor signaling pathway (biological process, GO:0007193)
- ADRB3: involved in, ISS
- OPN4: involved in, ISS
- CXCR4: involved in, ISS

adenylate cyclase-inhibiting adrenergic receptor signaling pathway (biological process, GO:0071881)
- ADRB2: involved in, ISS

adenylate cyclase-inhibiting serotonin receptor signaling pathway (biological process, GO:0007198)
- HTR1B: involved in, ISS

adenylate cyclase-modulating G protein-coupled receptor signaling pathway (biological process, GO:0007188)
- CNR1: involved in, ISS

adult feeding behavior (biological process, GO:0008343)
- LEP: involved in, ISS

aerobic respiration (biological process, GO:0009060)
- MDH2: involved in, ISS

amylin receptor signaling pathway (biological process, GO:0097647)
- IAPP: involved in, ISS

antibiotic metabolic process (biological process, GO:0016999)
- MDP: involved in, ISS

antigen processing and presentation of peptide antigen (biological process, GO:0048002)
- CTSL: involved in, ISS

apoptotic mitochondrial changes (biological process, GO:0008637)
- bax: involved in, ISS

apoptotic process (biological process, GO:0006915)
- MDM2: involved in, ISS
- PPIA: involved in, ISS

apoptotic signaling pathway (biological process, GO:0097190)
- bax: involved in, ISS

astrocyte cell migration (biological process, GO:0043615)
- C5NM73: involved in, ISS

autophagosome assembly (biological process, GO:0000045)
- ATP2A2: involved in, ISS

autophagosome membrane docking (biological process, GO:0016240)
- ATP2A2: involved in, ISS

bile acid metabolic process (biological process, GO:0008206)
- Q8MI49: involved in, ISS
- Q8MKD8: involved in, ISS
- NPC1: involved in, ISS

binding of sperm to zona pellucida (biological process, GO:0007339)
- ZP3: involved in, ISS
- ZP2: involved in, ISS PMID:22472438

biological_process (biological process, GO:0008150)
- BLCAP (Apoptosis inducing factor BLCAP): involved in, ND

blastocyst formation (biological process, GO:0001825)
- ZP3: involved in, ISS

blood coagulation (biological process, GO:0007596)
- F9: involved in, ISS

bone development (biological process, GO:0060348)
- MYOC: involved in, ISS

bone growth (biological process, GO:0098868)
- LEP: involved in, ISS

bone mineralization (biological process, GO:0030282)
- ALPL: involved in, ISS

brain development (biological process, GO:0007420)
- BGLAP: involved in, ISS

brown fat cell differentiation (biological process, GO:0050873)
- apM1: involved in, ISS

cGMP biosynthetic process (biological process, GO:0006182)
- NPPA: acts upstream of, ISS
- NPPB: acts upstream of, ISS

calcium ion transmembrane transport (biological process, GO:0070588)
- ATP2A2: involved in, ISS
- SLC8A1: involved in, ISS

calcium ion transport (biological process, GO:0006816)
- C5NM73: involved in, ISS

calcium-mediated signaling (biological process, GO:0019722)
- C5NM73: involved in, ISS

caveola assembly (biological process, GO:0070836)
- CAV2: involved in, ISS PMID:12633858

cell activation (biological process, GO:0001775)
- C5NM73: involved in, ISS

cell adhesion (biological process, GO:0007155)
- CD9: involved in, ISS

cell adhesion mediated by integrin (biological process, GO:0033627)
- ITGB1: involved in, ISS

cell adhesion molecule production (biological process, GO:0060352)
- PPIA: involved in, ISS

cell chemotaxis (biological process, GO:0060326)
- KIT: involved in, ISS
- PDGFB: involved in, ISS

cell division (biological process, GO:0051301)
- BIRC5: involved in, ISS

cell migration (biological process, GO:0016477)
- CD63: involved in, ISS

cell population proliferation (biological process, GO:0008283)
- Slc20a1: involved in, ISS

cell surface receptor protein tyrosine kinase signaling pathway (biological process, GO:0007169)
- CSF1R: involved in, ISS

cell surface receptor signaling pathway (biological process, GO:0007166)
- TSHR: involved in, ISS

cell-cell adhesion (biological process, GO:0098609)
- CD34: involved in, ISS

cell-cell signaling (biological process, GO:0007267)
- C5NM73: involved in, ISS

cell-matrix adhesion (biological process, GO:0007160)
- CD63: involved in, ISS

cellular response to alkaloid (biological process, GO:0071312)
- HTR1B: involved in, ISS

cellular response to calcium ion starvation (biological process, GO:0072732)
- ALB: involved in, ISS

cellular response to cytokine stimulus (biological process, GO:0071345)
- CSF1R: involved in, ISS
- CXCR4: involved in, ISS

cellular response to epidermal growth factor stimulus (biological process, GO:0071364)
- EEF1A1: involved in, ISS

cellular response to estradiol stimulus (biological process, GO:0071392)
- ESR1: involved in, ISS

cellular response to follicle-stimulating hormone stimulus (biological process, GO:0071372)
- FSHR: involved in, ISS

cellular response to glycoprotein (biological process, GO:1904588)
- TSHR: involved in, ISS

cellular response to heat (biological process, GO:0034605)
- IL1A: involved in, ISS

cellular response to insulin stimulus (biological process, GO:0032869)
- BGLAP: involved in, ISS
- Q6X2S3: involved in, ISS
- apM1: involved in, ISS

cellular response to leptin stimulus (biological process, GO:0044320)
- LEP: involved in, ISS

cellular response to low-density lipoprotein particle stimulus (biological process, GO:0071404)
- ITGB1: involved in, ISS
- CD9: involved in, ISS

cellular response to macrophage colony-stimulating factor stimulus (biological process, GO:0036006)
- CSF1R: involved in, ISS

cellular response to mycophenolic acid (biological process, GO:0071506)
- PDGFB: involved in, ISS

cellular response to oxidative stress (biological process, GO:0034599)
- PPIA: involved in, ISS

cellular response to starvation (biological process, GO:0009267)
- ALB: involved in, ISS
- Q6X2S3: involved in, ISS

cellular response to thyrotropin-releasing hormone (biological process, GO:1905229)
- TSHR: involved in, ISS

cellular response to type II interferon (biological process, GO:0071346)
- PIM1 (Serine/threonine-protein kinase pim-1): involved in, ISS

cellular response to xenobiotic stimulus (biological process, GO:0071466)
- HTR1B: involved in, ISS
- apM1: involved in, ISS

cellular senescence (biological process, GO:0090398)
- TP53: involved in, ISS

centrosome duplication (biological process, GO:0051298)
- BRCA2: involved in, ISS

chemokine-mediated signaling pathway (biological process, GO:0070098)
- CCL5: involved in, ISS

chemotaxis (biological process, GO:0006935)
- C5NM73: involved in, ISS

cholesterol homeostasis (biological process, GO:0042632)
- Q8MI49: involved in, ISS
- Q8MKD8: involved in, ISS
- NPC1: involved in, ISS

chromatin remodeling (biological process, GO:0006338)
- MYC: involved in, ISS
- BMI1: involved in, ISS

chromosome localization (biological process, GO:0050000)
- BIRC5: involved in, ISS

chromosome organization (biological process, GO:0051276)
- MYC: involved in, ISS

chylomicron remodeling (biological process, GO:0034371)
- LPL: involved in, ISS

circadian behavior (biological process, GO:0048512)
- TP53: involved in, ISS

clustering of voltage-gated sodium channels (biological process, GO:0045162)
- MYOC: involved in, ISS

cognition (biological process, GO:0050890)
- BGLAP: involved in, ISS
- APP: acts upstream of or within, ISS

collagen catabolic process (biological process, GO:0030574)
- CTSL: involved in, ISS

colon epithelial cell migration (biological process, GO:0061580)
- ARSB: involved in, ISS

cytokine-mediated signaling pathway (biological process, GO:0019221)
- KIT: involved in, ISS

cytoplasmic translation (biological process, GO:0002181)
- RPL24: involved in, ISS

cytoskeleton organization (biological process, GO:0007010)
- C5NM73: involved in, ISS

defense response to Gram-positive bacterium (biological process, GO:0050830)
- IL18: involved in, ISS

defense response to virus (biological process, GO:0051607)
- IFNB1: involved in, ISS

dendrite development (biological process, GO:0016358)
- GHRL (Appetite-regulating hormone): involved in, ISS

dephosphorylation (biological process, GO:0016311)
- ALPL: involved in, IDA PMID:7574682

detection of lipopolysaccharide (biological process, GO:0032497)
- TLR4: involved in, ISS

detection of mechanical stimulus involved in sensory perception of sound (biological process, GO:0050910)
- KIT: involved in, ISS

digestive tract development (biological process, GO:0048565)
- KIT: involved in, ISS

double-strand break repair (biological process, GO:0006302)
- BRCA2: involved in, ISS

double-strand break repair involved in meiotic recombination (biological process, GO:1990918)
- BRCA2: involved in, ISS

double-strand break repair via homologous recombination (biological process, GO:0000724)
- BRCA2: involved in, ISS

egg coat formation (biological process, GO:0035803)
- ZP3: involved in, ISS

elastin catabolic process (biological process, GO:0060309)
- CTSL: involved in, ISS

embryonic hemopoiesis (biological process, GO:0035162)
- KIT: involved in, ISS

embryonic placenta development (biological process, GO:0001892)
- PDGFB: involved in, ISS

endocrine signaling (biological process, GO:0038002)
- apM1: involved in, ISS

endoplasmic reticulum organization (biological process, GO:0007029)
- CAV2: involved in, ISS

endosome to melanosome transport (biological process, GO:0035646)
- CD63: involved in, ISS

endothelial cell activation (biological process, GO:0042118)
- PPIA: involved in, ISS

endothelial cell migration (biological process, GO:0043542)
- DPP4: involved in, ISS

endothelial cell proliferation (biological process, GO:0001935)
- CD34: involved in, ISS

endothelin receptor signaling pathway (biological process, GO:0086100)
- EDN1 (Endothelin-1): involved in, ISS

enkephalin processing (biological process, GO:0034230)
- CTSL: involved in, ISS

entrainment of circadian clock by photoperiod (biological process, GO:0043153)
- TP53: involved in, ISS

eosinophil chemotaxis (biological process, GO:0048245)
- C5NM73: involved in, ISS

eosinophil degranulation (biological process, GO:0043308)
- C5NM73: involved in, ISS

epithelial to mesenchymal transition (biological process, GO:0001837)
- Q9XSY6: involved in, ISS

erythrocyte differentiation (biological process, GO:0030218)
- KIT: involved in, ISS
- EPO (Erythropoietin): involved in, ISS

erythropoietin-mediated signaling pathway (biological process, GO:0038162)
- KIT: involved in, ISS
- EPO: involved in, ISS

establishment of skin barrier (biological process, GO:0061436)
- IL18: involved in, ISS

establishment of spindle localization (biological process, GO:0051293)
- OOEP: involved in, ISS

establishment or maintenance of transmembrane electrochemical gradient (biological process, GO:0010248)
- bax: involved in, ISS

estrogen metabolic process (biological process, GO:0008210)
- CYP1A2: involved in, ISS
- CYP1A1: involved in, ISS

execution phase of apoptosis (biological process, GO:0097194)
- bax: involved in, ISS

exocytosis (biological process, GO:0006887)
- C5NM73: involved in, ISS

extracellular exosome assembly (biological process, GO:0071971)
- CD34: involved in, ISS

extrinsic apoptotic signaling pathway in absence of ligand (biological process, GO:0097192)
- MCL1: involved in, ISS

eyelid development in camera-type eye (biological process, GO:0061029)
- INHBA: involved in, ISS

fat cell differentiation (biological process, GO:0045444)
- Q6X2S3: involved in, ISS

fatty acid beta-oxidation (biological process, GO:0006635)
- apM1: involved in, ISS

fatty acid metabolic process (biological process, GO:0006631)
- LPL: involved in, ISS

fatty acid oxidation (biological process, GO:0019395)
- apM1: involved in, ISS

female pregnancy (biological process, GO:0007565)
- NPPA: involved in, ISS

follicle-stimulating hormone signaling pathway (biological process, GO:0042699)
- FSHR: involved in, ISS

fusion of sperm to egg plasma membrane involved in single fertilization (biological process, GO:0007342)
- CD9: involved in, ISS

ganglioside catabolic process (biological process, GO:0006689)
- HEXB: involved in, ISS

glomerular filtration (biological process, GO:0003094)
- CD34: involved in, ISS

glucose homeostasis (biological process, GO:0042593)
- BGLAP: involved in, ISS
- IL6: involved in, ISS
- apM1: involved in, ISS

glucose metabolic process (biological process, GO:0006006)
- apM1: involved in, ISS

glycogen biosynthetic process (biological process, GO:0005978)
- GBE1: involved in, ISS

glyoxylate metabolic process (biological process, GO:0046487)
- AGXT: involved in, ISS

granulocyte chemotaxis (biological process, GO:0071621)
- C5NM73: involved in, ISS

hair follicle development (biological process, GO:0001942)
- INHBA: involved in, ISS

heart development (biological process, GO:0007507)
- PDGFB: involved in, ISS

hematopoietic progenitor cell differentiation (biological process, GO:0002244)
- INHBA: involved in, ISS

hematopoietic stem cell proliferation (biological process, GO:0071425)
- CD34: involved in, ISS

heme export (biological process, GO:0097037)
- FLVCR1: involved in, ISS

hemoglobin biosynthetic process (biological process, GO:0042541)
- INHBA: involved in, ISS

hemopoiesis (biological process, GO:0030097)
- CD34: involved in, ISS
- PDGFB: NOT involved in, ISS

hepatocyte proliferation (biological process, GO:0072574)
- IL6: involved in, ISS

homocysteine metabolic process (biological process, GO:0050667)
- MDP: involved in, ISS

hormone biosynthetic process (biological process, GO:0042446)
- CYP17A1: involved in, ISS

host-mediated suppression of viral transcription (biological process, GO:0043922)
- C5NM73: involved in, ISS in interaction with taxon 11676

humoral immune response mediated by circulating immunoglobulin (biological process, GO:0002455)
- ZP3: involved in, ISS

hyaloid vascular plexus regression (biological process, GO:1990384)
- OPN4: involved in, ISS

immature B cell differentiation (biological process, GO:0002327)
- KIT: involved in, ISS

inflammatory response (biological process, GO:0006954)
- CD40LG: involved in, ISS
- KIT: involved in, ISS
- C5NM73: involved in, ISS

inner ear development (biological process, GO:0048839)
- KCNQ1: involved in, ISS

integrin activation (biological process, GO:0033622)
- CXCL12: involved in, ISS

interleukin-10-mediated signaling pathway (biological process, GO:0140105)
- IL10: involved in, ISS

interleukin-15-mediated signaling pathway (biological process, GO:0035723)
- IL15 (Interleukin-15): involved in, ISS

interleukin-18-mediated signaling pathway (biological process, GO:0035655)
- IL18: involved in, ISS

interleukin-6-mediated signaling pathway (biological process, GO:0070102)
- IL6: involved in, ISS

intestinal absorption (biological process, GO:0050892)
- KCNQ1: involved in, ISS
- LEP: involved in, ISS

intracellular calcium ion homeostasis (biological process, GO:0006874)
- C5NM73: involved in, ISS

intracellular iron ion homeostasis (biological process, GO:0006879)
- MYC: involved in, ISS

intrinsic apoptotic signaling pathway (biological process, GO:0097193)
- bax: involved in, ISS

intrinsic apoptotic signaling pathway in response to DNA damage (biological process, GO:0008630)
- bax: involved in, ISS

lamellipodium assembly (biological process, GO:0030032)
- KIT: involved in, ISS

learning or memory (biological process, GO:0007611)
- BGLAP: involved in, ISS

leptin-mediated signaling pathway (biological process, GO:0033210)
- LEP: involved in, ISS

leukocyte chemotaxis (biological process, GO:0030595)
- PPIA: involved in, ISS

liver regeneration (biological process, GO:0097421)
- IL6: involved in, ISS

low-density lipoprotein particle clearance (biological process, GO:0034383)
- apM1: involved in, ISS

lymphocyte chemotaxis (biological process, GO:0048247)
- C5NM73: involved in, ISS

lysosomal transport (biological process, GO:0007041)
- Q8MI49: involved in, ISS
- Q8MKD8: involved in, ISS
- NPC1: involved in, ISS

mRNA 5'-splice site recognition (biological process, GO:0000395)
- PSIP1: involved in, ISS

macrophage activation (biological process, GO:0042116)
- TLR4: involved in, ISS PMID:10835634

macrophage chemotaxis (biological process, GO:0048246)
- C5NM73: involved in, ISS

male gonad development (biological process, GO:0008584)
- INHBA: involved in, ISS

male meiotic nuclear division (biological process, GO:0007140)
- ASZ1: involved in, ISS

mast cell degranulation (biological process, GO:0043303)
- KIT: involved in, ISS

mast cell differentiation (biological process, GO:0060374)
- KIT: involved in, ISS

megakaryocyte development (biological process, GO:0035855)
- KIT: involved in, ISS

melanin biosynthetic process (biological process, GO:0042438)
- ASIP: involved in, ISS

melanocyte adhesion (biological process, GO:0097326)
- KIT: involved in, ISS

melanocyte differentiation (biological process, GO:0030318)
- KIT: involved in, ISS

melanocyte migration (biological process, GO:0097324)
- KIT: involved in, ISS

membrane repolarization (biological process, GO:0086009)
- KCNQ1: involved in, ISS

mesangial cell-matrix adhesion (biological process, GO:0035759)
- CD34: involved in, ISS

metanephric glomerular mesangial cell development (biological process, GO:0072255)
- PDGFB: involved in, ISS

microglia differentiation (biological process, GO:0014004)
- QKI: involved in, ISS

microtubule cytoskeleton organization (biological process, GO:0000226)
- GAPDH: involved in, ISS

mitochondrial electron transport, NADH to ubiquinone (biological process, GO:0006120)
- MT-ND2: involved in, ISS
- MT-ND3: involved in, ISS
- MT-ND4: involved in, ISS
- MT-ND5: involved in, ISS
- MT-ND1: involved in, ISS
- MT-ND6: involved in, ISS

mitochondrial fragmentation involved in apoptotic process (biological process, GO:0043653)
- bax: involved in, ISS

mitochondrial fusion (biological process, GO:0008053)
- bax: involved in, ISS

mitochondrial respiratory chain complex I assembly (biological process, GO:0032981)
- MT-ND2: involved in, ISS
- MT-ND4: involved in, ISS
- MT-ND5: involved in, ISS
- MT-ND1: involved in, ISS
- MT-ND6: involved in, ISS

mitochondrion organization (biological process, GO:0007005)
- CAV2: involved in, ISS

mitotic G2 DNA damage checkpoint signaling (biological process, GO:0007095)
- CDKN1A: involved in, ISS

mitotic cytokinesis (biological process, GO:0000281)
- BIRC5: involved in, ISS

mitotic spindle assembly checkpoint signaling (biological process, GO:0007094)
- BIRC5: involved in, ISS

monocyte chemotaxis (biological process, GO:0002548)
- PDGFB: involved in, ISS
- C5NM73: involved in, ISS

muscle filament sliding (biological process, GO:0030049)
- Q8HYJ1: involved in, ISS

myelination in peripheral nervous system (biological process, GO:0022011)
- MYOC: involved in, ISS

myoblast differentiation (biological process, GO:0045445)
- ITGB1: involved in, ISS

myoblast fusion (biological process, GO:0007520)
- ITGB1: involved in, ISS

myoblast fusion involved in skeletal muscle regeneration (biological process, GO:0014905)
- CD9: involved in, ISS

necroptotic signaling pathway (biological process, GO:0097527)
- TNF (Tumor necrosis factor): involved in, ISS

negative regulation of 3'-UTR-mediated mRNA stabilization (biological process, GO:1905869)
- QKI: involved in, ISS

negative regulation of ATP-dependent activity (biological process, GO:0032780)
- Q8HYJ1: involved in, ISS

negative regulation of B cell proliferation (biological process, GO:0030889)
- IL10: involved in, ISS

negative regulation of D-glucose import across plasma membrane (biological process, GO:0046325)
- LEP: involved in, ISS

negative regulation of DNA-templated transcription (biological process, GO:0045892)
- MDM2: involved in, ISS
- TP53: involved in, ISS
- ZP3: involved in, ISS
- BIRC5: involved in, ISS

negative regulation of ERK1 and ERK2 cascade (biological process, GO:0070373)
- apM1: involved in, ISS

negative regulation of G protein-coupled receptor signaling pathway (biological process, GO:0045744)
- ADRB2: involved in, ISS

negative regulation of G1/S transition of mitotic cell cycle (biological process, GO:2000134)
- INHBA: involved in, ISS

negative regulation of Lewy body formation (biological process, GO:0140123)
- IFNB1: involved in, ISS

negative regulation of MAP kinase activity (biological process, GO:0043407)
- apM1: involved in, ISS

negative regulation of Rho protein signal transduction (biological process, GO:0035024)
- MYOC: involved in, ISS

negative regulation of apoptotic process (biological process, GO:0043066)
- bcl-2: involved in, ISS
- MYC: involved in, ISS
- BIRC5: involved in, ISS

negative regulation of appetite (biological process, GO:0032099)
- LEP: involved in, ISS

negative regulation of appetite by leptin-mediated signaling pathway (biological process, GO:0038108)
- LEP: involved in, ISS

negative regulation of autophagy (biological process, GO:0010507)
- LEP: involved in, ISS

negative regulation of binding of sperm to zona pellucida (biological process, GO:2000360)
- ZP3: involved in, ISS

negative regulation of blood pressure (biological process, GO:0045776)
- apM1: involved in, ISS

negative regulation of bone development (biological process, GO:1903011)
- BGLAP: involved in, ISS

negative regulation of canonical NF-kappaB signal transduction (biological process, GO:0043124)
- ESR1: involved in, ISS
- apM1: involved in, ISS

negative regulation of cardiac muscle cell apoptotic process (biological process, GO:0010667)
- ADRB2: involved in, ISS

negative regulation of cell division (biological process, GO:0051782)
- MYC: involved in, ISS

negative regulation of cell growth (biological process, GO:0030308)
- TP53: involved in, ISS
- INHBA: involved in, ISS

negative regulation of cell migration (biological process, GO:0030336)
- MDP: involved in, ISS
- apM1: involved in, ISS

negative regulation of cell population proliferation (biological process, GO:0008285)
- TES: involved in, ISS
- INHBA: involved in, ISS

negative regulation of cell-matrix adhesion (biological process, GO:0001953)
- MYOC: involved in, ISS

negative regulation of coagulation (biological process, GO:0050819)
- PROC: involved in, ISS

negative regulation of cold-induced thermogenesis (biological process, GO:0120163)
- QKI: involved in, ISS

negative regulation of cytokine production involved in immune response (biological process, GO:0002719)
- IL10: involved in, ISS

negative regulation of delayed rectifier potassium channel activity (biological process, GO:1902260)
- KCNE1: involved in, ISS

negative regulation of endothelial cell proliferation (biological process, GO:0001937)
- CAV2: involved in, ISS

negative regulation of extracellular matrix disassembly (biological process, GO:0010716)
- DPP4: involved in, ISS

negative regulation of fat cell differentiation (biological process, GO:0045599)
- apM1: involved in, ISS

negative regulation of ferroptosis (biological process, GO:0110076)
- FTH1: involved in, ISS

negative regulation of follicle-stimulating hormone secretion (biological process, GO:0046882)
- Q6X2S3: involved in, ISS

negative regulation of gene expression (biological process, GO:0010629)
- CD34: involved in, ISS
- PDGFB: involved in, ISS
- C5NM73: involved in, ISS

negative regulation of gene expression, epigenetic (biological process, GO:0045814)
- BMI1: involved in, ISS

negative regulation of gluconeogenesis (biological process, GO:0045721)
- apM1: involved in, ISS

negative regulation of granulocyte differentiation (biological process, GO:0030853)
- apM1: involved in, ISS

negative regulation of hepatocyte growth factor production (biological process, GO:0032686)
- Q6X2S3: involved in, ISS

negative regulation of heterotypic cell-cell adhesion (biological process, GO:0034115)
- apM1: involved in, ISS

negative regulation of inflammatory response (biological process, GO:0050728)
- IL10: involved in, ISS
- apM1: involved in, ISS
- PROC: involved in, ISS

negative regulation of innate immune response (biological process, GO:0045824)
- PIM1: involved in, ISS

negative regulation of insulin secretion (biological process, GO:0046676)
- GHRL: involved in, ISS
- Q6X2S3: involved in, ISS

negative regulation of interleukin-2 production (biological process, GO:0032703)
- CD34: involved in, ISS

negative regulation of interleukin-6 production (biological process, GO:0032715)
- IL10: involved in, ISS

negative regulation of macrophage derived foam cell differentiation (biological process, GO:0010745)
- apM1: involved in, ISS

negative regulation of macrophage differentiation (biological process, GO:0045650)
- QKI: involved in, ISS
- apM1: involved in, ISS

negative regulation of mammary gland epithelial cell proliferation (biological process, GO:0033600)
- BRCA2: involved in, ISS

negative regulation of membrane protein ectodomain proteolysis (biological process, GO:0051045)
- IL10: involved in, ISS

negative regulation of metanephric mesenchymal cell migration (biological process, GO:2000590)
- apM1: involved in, ISS

negative regulation of miRNA catabolic process (biological process, GO:2000626)
- QKI: involved in, ISS

negative regulation of mitochondrial depolarization (biological process, GO:0051902)
- ALB: involved in, ISS

negative regulation of monocyte differentiation (biological process, GO:0045656)
- MYC: involved in, ISS

negative regulation of osteoclast differentiation (biological process, GO:0045671)
- C5NM73: involved in, ISS

negative regulation of oxidative stress-induced intrinsic apoptotic signaling pathway (biological process, GO:1902176)
- PPIA: involved in, ISS

negative regulation of phagocytosis (biological process, GO:0050765)
- apM1: involved in, ISS

negative regulation of phosphatidylinositol biosynthetic process (biological process, GO:0010512)
- PDGFB: involved in, ISS

negative regulation of platelet activation (biological process, GO:0010544)
- PDGFB: involved in, ISS

negative regulation of platelet aggregation (biological process, GO:0090331)
- CD9: involved in, ISS

negative regulation of platelet-derived growth factor receptor signaling pathway (biological process, GO:0010642)
- apM1: involved in, ISS

negative regulation of platelet-derived growth factor receptor-alpha signaling pathway (biological process, GO:2000584)
- apM1: involved in, ISS

negative regulation of protein K48-linked ubiquitination (biological process, GO:0061944)
- PPIA: involved in, ISS

negative regulation of protein binding (biological process, GO:0032091)
- bax: involved in, ISS

negative regulation of protein kinase activity (biological process, GO:0006469)
- PPIA: involved in, ISS

negative regulation of protein phosphorylation (biological process, GO:0001933)
- PPIA: involved in, ISS

negative regulation of serotonin secretion (biological process, GO:0014063)
- HTR1B: involved in, ISS

negative regulation of smooth muscle cell apoptotic process (biological process, GO:0034392)
- ESR1: involved in, ISS

negative regulation of smooth muscle contraction (biological process, GO:0045986)
- ADRB3: involved in, ISS

negative regulation of stress fiber assembly (biological process, GO:0051497)
- MYOC: involved in, ISS
